# TMEM72-AS1

Organism: Homo sapiens
Source: Enrichr library lncHUB lncRNA Co-Expression
Set type: genes whose expression correlates most with the named gene across public RNA-seq samples
Resource: https://amp.pharm.mssm.edu/lnchub/

Genes (100):
ADAM22, ADCY2, ADGRB3, ALDOC, AMER2, ANK2, APBA2, APBB1, APC2, ARNT2, ATP6V1G2, B3GAT1, BBS2, CACNG7, CADM2, CASTOR3P, CDH20, CLASP2, CLCN6, CLIP3, CTNND2, CYFIP2, DCLK2, DENND5A, DNAJC18,
DNM3, DSCAML1, FAM168A, FAM171A1, FXYD6, GALNT13, GPM6A, GPM6B, GPRC5B, GRIA3, GRIA4, GRIK4, IGIP, IQCK, KCNJ10, KCNN3, KIF1B, KLHL32, LRRTM3, MAP2, MAPT, MIR9-1HG, MTSS2, MTURN, NAP1L3,
NCAM1, NDRG2, NKAIN4, NLGN2, NRXN1, NRXN2, NTRK3, OLIG2, PCDHGA1, PCDHGA2, PCDHGA3, PCDHGA4, PCDHGA5, PCDHGA6, PCDHGA7, PCDHGA8, PCDHGB1, PCDHGB2, PCDHGB3, PCDHGB4, PCDHGB5, PCDHGB6, PCDHGB7, PCDHGC5, PDZD4,
PEA15, PHYHIPL, POU3F3, POU6F1, PPP2R2B, PURG, QKI, RAB41, RASSF4, RFTN2, RND2, RTN1, RTN3, RUFY3, SCD5, SEPTIN3, SH3GL2, SHISA7, SPARCL1, SYT11, THRA, TMOD2, VXN, WASF3, ZHX3
